regulation of fertilization
Arabidopsis thaliana, Gene Ontology annotations

Any process that modulates the rate, frequency or extent of fertilization. Fertilization is the union of gametes of opposite sexes during the process of sexual reproduction to form a zygote. It involves the fusion of the gametic nuclei (karyogamy) and cytoplasm (plasmogamy).

Identifier: GO:0080154
Parent terms: is a regulation of reproductive process
Regulates: regulates fertilization
Child terms with annotated genes: negative regulation of fertilization (4); regulation of double fertilization forming a zygote and endosperm (58); positive regulation of fertilization (2)
Aspect: biological process
Evidence codes: IGI genetic interaction; IMP mutant phenotype

Shown not to apply (2):
- GAI (GRAS family transcription factor family protein): involved in, IGI with RGA1 PMID:11606552; IMP PMID:11606552
- RGA1 (GRAS family transcription factor family protein): involved in, IGI with GAI PMID:11606552; IMP PMID:11606552

Further genes annotated to more specific terms (64):
TT16, AT5G51105, AT5G15000, AT5G36662, AT5G36661, AT5G36480, AT5G36658, AT2G24205, AT3G45285, ARI14, AT3G45275, AT2G34380, AT5G52965, AT3G45248, AT5G36520, AT5G36370, AT5G48210, AT5G54062, AT5G36550, AT5G60945, AT5G36659, AT3G48675, AT2G32785, EC1.5, AT3G45245,
AT1G29760, AT5G53742, EC1.4, AT5G53905, CRP4, AT5G36738, AT5G36657, AT3G42565, AT5G36340, AT2G14378, RALFL16, AT4G35165, AT3G03272, GID1B, AT5G17340, AT5G44495, AT2G22145, EC1.3, AT5G36330, AT5G36320, AT5G14995, RALFL7, AT5G42895, AT5G60964, AT2G27315,
RALFL6, AT5G36310, EC1.2, AT2G22155, AT5G53740, AT5G36540, AT5G36739, GID1A, AT5G16460, AT3G45252, AT5G36500, EC1.1, AT5G36490, STK
